atypical chronic myeloid leukemia, BCR-ABL1 negative
Xenopus tropicalis, Alliance of Genome Resources disease annotations

A myelodysplastic myeloproliferative neoplasm characterized by the principal involvement of the neutrophil series with leukocytosis and multilineage dysplasia. The neoplastic cells do not have a Philadelphia chromosome or the BCR/ABL fusion gene.

Identifier: DOID:0060597
Synonyms: aCML; atypical chronic myeloid leukaemia; atypical chronic myeloid leukaemia BCR-ABL1 negative; atypical chronic myeloid leukemia; atypical CML; Ph1-negative myelogenous leukemia
Parent terms: is a myelodysplastic/myeloproliferative neoplasm; is a myeloid leukemia
Evidence codes: IEA electronic annotation

Associated genes (1):
- fgfr1 (fibroblast growth factor receptor 1): implicated via orthology, IEA based on FGFR1 (Hsa)
